# positive regulation of sphingolipid mediated signaling pathway

Organism: Homo sapiens
Source: Gene Ontology annotations
Aspect: biological process
Evidence codes: IDA direct assay

Any process that activates or increases the frequency, rate or extent of sphingolipid signaling.

Genes annotated directly (1):
- SCARB1 (scavenger receptor class B member 1): involved in, IDA (part of high density lipoprotein particle mediated signaling) PMID:11792700

Identifier: GO:1902070
Synonyms: up regulation of sphingolipid mediated signaling pathway; up-regulation of sphingolipid mediated signaling pathway; upregulation of sphingolipid mediated signaling pathway
Parent terms: is a positive regulation of signal transduction; is a regulation of sphingolipid mediated signaling pathway
Regulates: positively regulates sphingolipid mediated signaling pathway
